Disease: Neoplastic Syndromes, Hereditary
Species: Homo sapiens
Database: DisGeNET, all sources
UMLS: C0027672
Class: Neoplastic Process

Score 0.1 to 0.3 (67):
RET, VHL, BAP1, TP53, PTEN, BRCA1, FH, MLH1, BRCA2, CDH1, MSH2, STK11, DICER1, APC, BMPR1A, CDKN2A, MSH6, PMS2, SDHB, TSC2, SDHAF2, ATM, BARD1, BLM, CDK4,
CTNNA1, EXT2, FANCC, HFE, SMAD4, MAX, MITF, MRE11, MUTYH, NBN, NF1, NTHL1, POLD1, POLE, PTCH1, RAD51C, RAD51B, RAD51D, RB1, RECQL, SDHA, SDHC, SDHD, SMARCA4, SMARCB1,
SMARCE1, XRCC2, RAD50, HOXB13, CHEK2, MPRIP, MRPS18C, TMEM127, PALB2, FBXO11, BRIP1, ABRAXAS1, TOE1, C11orf65, FLCN, CDKN2B-AS1, TH2LCRR

Score below 0.1, mostly text-mined (21):
- MRC1 (mannose receptor C-type 1)
- MEN1 (menin 1)
- CDC73 (cell division cycle 73)
- BRAF (B-Raf proto-oncogene, serine/threonine kinase)
- RUNX1 (RUNX family transcription factor 1)
- CTNNB1 (catenin beta 1)
- CYP19A1 (cytochrome P450 family 19 subfamily A member 1)
- SARDH (sarcosine dehydrogenase)
- KRAS (KRas proto-oncogene, GTPase)
- MSH3 (mutS homolog 3)
- SERPINE1 (serpin family E member 1)
- PIK3CA (phosphatidylinositol-4,5-bisphosphate 3-kinase catalytic subunit alpha)
- PIK3CB (phosphatidylinositol-4,5-bisphosphate 3-kinase catalytic subunit beta)
- PIK3CD (phosphatidylinositol-4,5-bisphosphate 3-kinase catalytic subunit delta)
- PIK3CG (phosphatidylinositol-4,5-bisphosphate 3-kinase catalytic subunit gamma)
- PKM (pyruvate kinase M1/2)
- PLAU (plasminogen activator, urokinase)
- SORD (sorbitol dehydrogenase)
- ST8
- SDS (serine dehydratase)
- PART1 (prostate androgen-regulated transcript 1)
